Organism: Homo sapiens
Source: Harmonizome dataset COMPARTMENTS Curated Protein Localization Evidence Scores
Set type: cellular component
Association: protein-cellular component associations by integrating evidence from manual literature curation
Measurement: association by literature curation

Genes (34):
CACNA1C CACNA1D CACNB4 CACNA1F CACNA1S CACNB3 CACNG7 CACNG6 CACNG3 CACNG8 CACNA2D1 CACNA1G CATSPER4 CATSPER1 CATSPER2 CATSPER3 CATSPERD HSPA2 CACNG2 CATSPERG CACNA1E CACNA2D4 CACNB2 CACNB1 CACNG1
CACNA1H CACNA1B CATSPERB CACNA1I CACNA1A CACNG4 PPM1A CACNA2D2 CATSPERE

Gene set: voltage-gated calcium channel complex
A protein complex that forms a transmembrane channel through which calcium ions may pass in response to changes in membrane potential. (Gene Ontology, GO_0005891)
